Organism: Aspergillus nidulans FGSC A4
Source: Gene Ontology annotations
Aspect: molecular function
Evidence codes: IBA biological aspect of ancestor; IEA electronic annotation

Genes annotated directly (1):
- ANIA_07995: enables, IBA; IEA

GO term: ribokinase activity
Catalysis of the reaction: ATP + D-ribose = ADP + D-ribose 5-phosphate.
Identifier: GO:0004747
Parent terms: is a phosphotransferase activity, alcohol group as acceptor; is a carbohydrate kinase activity
